NONMMUG038936
Mus musculus, miEAA, NPInter mature

microRNAs (12):
mmu-miR-106a-5p, mmu-miR-106b-5p, mmu-miR-130b-3p, mmu-miR-17-5p, mmu-miR-186-5p, mmu-miR-19a-3p, mmu-miR-19b-3p, mmu-miR-20a-5p, mmu-miR-20b-5p, mmu-miR-488-3p, mmu-miR-6341, mmu-miR-6382
